basic amino acid transmembrane transport
Rattus norvegicus, Gene Ontology annotations

The directed movement of basic amino acids from one side of a membrane to the other.

Identifier: GO:1990822
Parent terms: is a amino acid transmembrane transport; is a basic amino acid transport
Child terms with annotated genes: basic amino acid transmembrane export from vacuole (2); L-histidine transmembrane export from vacuole (1); L-arginine transmembrane transport (18)
Aspect: biological process
Evidence codes: IEA electronic annotation

Genes annotated directly (1):
- Slc7a9 (solute carrier family 7 member 9): involved in, IEA

Further genes annotated to more specific terms (18):
Slc22a2, Cln3, Slc7a6, Slc7a3l1, Slc66a1, Slc25a29, Slc47a1, Slc15a4, Slc7a2, Slc25a2, Slc7a7, Slc7a1, Slc38a9, Slc25a15, Slc38a4, Tmem44, Slc11a1, Slc7a3
